Disease: genetic central precocious puberty in male
Species: Homo sapiens
Database: GenCC gene-disease validity submissions
Identifier: MONDO:0968990

Genes (4):
- MKRN3 (makorin ring finger protein 3): supportive (autosomal dominant, Orphanet) PMID:23738509
- KISS1 (KiSS-1 metastasis suppressor): supportive (autosomal dominant, Orphanet) PMID:20237166
- DLK1 (delta like non-canonical Notch ligand 1): supportive (autosomal dominant, Orphanet) PMID:30733078
- KISS1R (KISS1 receptor): supportive (autosomal dominant, Orphanet) PMID:32228714
